Curated Gene Ontology annotations of one organism
Evidence codes: ISS sequence or structural similarity

extracellular region (cellular component, GO:0005576)
- A5816_002916 (Botulinum-like toxin eBoNT/J): located in, ISS

host cell plasma membrane (cellular component, GO:0020002)
- A5816_002916: located in, ISS

metalloendopeptidase activity (molecular function, GO:0004222)
- A5816_002916: enables, ISS

Organism: Enterococcus sp. 3G1_DIV0629
